Organism: Homo sapiens
Source: Enrichr library Rummagene signatures
Set type: gene sets mined from supplementary tables of open-access papers
Resource: https://rummagene.com/

Labelled up (121):
- HMGA2 (high mobility group AT-hook 2)
- COQ10B (coenzyme Q10B)
- DPY19L1 (dpy-19 like C-mannosyltransferase 1)
- CDK17 (cyclin dependent kinase 17)
- YBX3 (Y-box binding protein 3)
- MAK16 (MAK16 homolog)
- DDX21 (DExD-box helicase 21)
- PLK2 (polo like kinase 2)
- TIMM23B (translocase of inner mitochondrial membrane 23 homolog B)
- MYBBP1A (MYB binding protein 1a)
- PHGDH (phosphoglycerate dehydrogenase)
- FBLN2 (fibulin 2)
- CACYBP (calcyclin binding protein)
- HSPH1 (heat shock protein family H (Hsp110) member 1)
- SRM (spermidine synthase)
- EIF4G1 (eukaryotic translation initiation factor 4 gamma 1)
- EIF2S2 (eukaryotic translation initiation factor 2 subunit beta)
- GCSH (glycine cleavage system protein H)
- CYP1B1 (cytochrome P450 family 1 subfamily B member 1)
- TIMP1 (TIMP metallopeptidase inhibitor 1)
- EIF5A (eukaryotic translation initiation factor 5A)
- CYCS (cytochrome c, somatic)
- ACTR3 (actin related protein 3)
- EIF2S1 (eukaryotic translation initiation factor 2 subunit alpha)
- RWDD1 (RWD domain containing 1)
- NOLC1 (nucleolar and coiled-body phosphoprotein 1)
- ZMIZ1 (zinc finger MIZ-type containing 1)
- WDR75 (WD repeat domain 75)
- LMLN (leishmanolysin like peptidase)
- CCT2 (chaperonin containing TCP1 subunit 2)
- ACTG1 (actin gamma 1)
- PPRC1 (PPARG related coactivator 1)
- MPHOSPH6 (M-phase phosphoprotein 6)
- EIF5 (eukaryotic translation initiation factor 5)
- NAA25 (N-alpha-acetyltransferase 25, NatB auxiliary subunit)
- SYNCRIP (synaptotagmin binding cytoplasmic RNA interacting protein)
- GTF2F2 (general transcription factor IIF subunit 2)
- LRP8 (LDL receptor related protein 8)
- CD44 (CD44 molecule (IN blood group))
- PPA1 (inorganic pyrophosphatase 1)
- ABRACL (ABRA C-terminal like)
- SLTM (SAFB like transcription modulator)
- TOMM70 (translocase of outer mitochondrial membrane 70)
- NUAK1 (NUAK family kinase 1)
- MRTO4 (MRT4 homolog, ribosome maturation factor)
- IDH3A (isocitrate dehydrogenase (NAD(+)) 3 catalytic subunit alpha)
- UTP18 (UTP18 small subunit processome component)
- TIMM23 (translocase of inner mitochondrial membrane 23)
- FLNB (filamin B)
- RPF2 (ribosome production factor 2 homolog)
- EIF3B (eukaryotic translation initiation factor 3 subunit B)
- NIN (ninein)
- LYAR (Ly1 antibody reactive)
- GJB3 (gap junction protein beta 3)
- GNL3 (G protein nucleolar 3)
- TOMM20 (translocase of outer mitochondrial membrane 20)
- SLC8A1 (solute carrier family 8 member A1)
- MSN (moesin)
- NAE1 (NEDD8 activating enzyme E1 subunit 1)
- KPNB1 (karyopherin subunit beta 1)
- ABCE1 (ATP binding cassette subfamily E member 1)
- HSPE1 (heat shock protein family E (Hsp10) member 1)
- NIP7 (nucleolar pre-rRNA processing protein NIP7)
- KLF6 (KLF transcription factor 6)
- EIF2B3 (eukaryotic translation initiation factor 2B subunit gamma)
- EIF3A (eukaryotic translation initiation factor 3 subunit A)
- JADE1 (jade family PHD finger 1)
- TPM4 (tropomyosin 4)
- CHD3 (chromodomain helicase DNA binding protein 3)
- CTU2 (cytosolic thiouridylase subunit 2)
- ESD (esterase D)
- RRM2 (ribonucleotide reductase regulatory subunit M2)
- PELO (pelota mRNA surveillance and ribosome rescue factor)
- HSPA9 (heat shock protein family A (Hsp70) member 9)
- SET (SET nuclear proto-oncogene)
- CCT3 (chaperonin containing TCP1 subunit 3)
- GTPBP4 (GTP binding protein 4)
- PUM3 (pumilio RNA binding family member 3)
- NAA15 (N-alpha-acetyltransferase 15, NatA auxiliary subunit)
- EIF5AL1 (eukaryotic translation initiation factor 5A like 1)
- MMP14 (matrix metallopeptidase 14)
- TNFRSF9 (TNF receptor superfamily member 9)
- RCC1 (regulator of chromosome condensation 1)
- ACTN1 (actinin alpha 1)
- EEF1E1 (eukaryotic translation elongation factor 1 epsilon 1)
- TNFRSF12A (TNF receptor superfamily member 12A)
- GADD45G (growth arrest and DNA damage inducible gamma)
- UCHL3 (ubiquitin C-terminal hydrolase L3)
- CCT8 (chaperonin containing TCP1 subunit 8)
- ANXA2P2 (annexin A2 pseudogene 2)
- CDC34 (cell division cycle 34, ubiquitin conjugating enzyme)
- TCP1 (t-complex 1)
- PREP (prolyl endopeptidase)
- ZYX (zyxin)
- RSL1D1 (ribosomal L1 domain containing 1)
- EXT1 (exostosin glycosyltransferase 1)
- SNX7 (sorting nexin 7)
- BMP1 (bone morphogenetic protein 1)
- NSUN2 (NOP2/Sun RNA methyltransferase 2)
- ARHGAP26 (Rho GTPase activating protein 26)
- BAG2 (BAG cochaperone 2)
- GEMIN6 (gem nuclear organelle associated protein 6)
- REPS2 (RALBP1 associated Eps domain containing 2)
- ZC3H15 (zinc finger CCCH-type containing 15)
- SETSIP (SET like protein)
- SALL1 (spalt like transcription factor 1)
- PMEPA1 (prostate transmembrane protein, androgen induced 1)
- CCN2 (cellular communication network factor 2)
- IPO5 (importin 5)
- SLC20A1 (solute carrier family 20 member 1)
- BTBD10 (BTB domain containing 10)
- WDR77 (WD repeat domain 77)
- USP10 (ubiquitin specific peptidase 10)
- BCAT1 (branched chain amino acid transaminase 1)
- DLAT (dihydrolipoamide S-acetyltransferase)
- PTK2 (protein tyrosine kinase 2)
- SHMT2 (serine hydroxymethyltransferase 2)
- HSPD1 (heat shock protein family D (Hsp60) member 1)
- ANXA2 (annexin A2)
- BAZ1A (bromodomain adjacent to zinc finger domain 1A)
- BHLHE40 (basic helix-loop-helix family member e40)

Gene list: PMC4960540-srep30217-s5.xls-TGFB-KARLSSON TGFB1 TARGETS UP
Study: PMC4960540
